Set: POLR2A_MEL cell line_mm9_3
Species: Mus musculus (genes given as human orthologs)
Database: Harmonizome dataset ENCODE Transcription Factor Binding Site Profiles
Set type: transcription factor binding site profile
Association: gene-transcription factor binding site profile associations by binding of transcription factor near transcription start site of gene in cell line
Measurement: transcription factor DNA-binding by ChIP-seq

Genes (2163):
CCDC88B AP1S1 CRIPT BRPF1 CLPTM1L ARHGAP11A AP1S2 DHX33 CENPS CHTOP ZNG1A BLVRB CLIP1 CD151 CCDC93 ANXA7 CKAP2 AIP DHRS7 CPSF4 CCNY CCDC71L ACTR1B COQ6 YJU2
CDS2 DIAPH1 AVPI1 AK3 CARM1 CHURC1 ANGEL1 C12orf56 AIFM1 ARIH2 APPBP2 DCDC2B AGL ARFGAP1 CFDP1 DEF6 ARRB1 ANKMY2 ACSL3 BMAL1 CNPY2 CPOX DHX37 ANKRD46 BCORL1
BUD31 ALKBH6 COQ10B COPS7B CCDC12 BANF1 BCAS3 ACSS1 CRTC1 CAPN10 CCDC9B DDX46 DCAF11 DOT1L CYB5R3 AMZ2 CARNMT1 CBX1 CCDC159 INTS6L CPSF3 AATF BRMS1L CETN3 CNPY3
CASP7 AIMP2 ATP6V1G2 ATP1B3 CLBA1 CKLF CTU1 DNAL1 AARS2 DDX25 CYB5A AKIRIN2 AGGF1 ASXL1 CDCA2 DAPP1 C17orf100 ABHD17C BUB3 CREBRF ATP2B4 ACSL4 ODAD3 AS3MT ATP8B2
BTBD9 BCKDK ATP5F1E CNR2 ADGRG7 FAAP20 C19orf25 CSPP1 AMIGO3 DBP CCDC51 DHRS1 ASPSCR1 ACTL10 ARPC3 CFAP119 DHFR CSRP2 ANKRD40 AMPD3 DOLK ANKRD39 CSRNP1 CCDC40 ARAP3
DNAAF19 ARPC1A CROCC ATP5PD CFAP410 ADA CPSF6 DNPH1 ACBD6 CDAN1 ANAPC15 ATR BAMBI ADPRM CCDC66 CCAR1 DCLRE1B ANGPT1 DAND5 ANGPTL6 CDC16 NOPCHAP1 CDC7 CIAO1 CDCA7
C7orf25 ATP10D DHX57 C12orf43 DCUN1D3 PIERCE2 C3orf18 CCDC117 CHPF CLSTN3 CDK5 ADHFE1 ATP5F1D DENND1B CHCHD10 COX6A1 ALDH3A2 CCSAP CCZ1 CCDC59 ANKRD13D DIABLO ABHD14A CDC37L1 APBB3
CENPU CDKN3 MTRES1 ARAF AURKA CENPL CPNE1 CROT ARMCX2 ARL6IP1 CIMAP2 DLG4 B3GALNT2 CASS4 APLF DMTF1 CHRM4 DLX1 RADX ANKFY1 CFAP184 BLM CPEB3 B4GALT3 ARHGEF1
ADAM15 CNPY4 DCLRE1C DERL2 DIAPH3 CPT2 C1orf74 CLN6 ACBD5 DHX8 BCS1L DNAAF5 ATP5PO COG2 ACOT9 C11orf24 CXCR4 CCDC43 COMMD5 ARHGEF12 ANAPC10 FIMP1 PHAF1 COX6B2 ACBD3
ADARB1 ACVR2A CAMSAP1 COX14 CD320 CDK5RAP2 B3GLCT CISD3 TWNK BECN1 ACTL7A CAMK1 CLPP DOP1B CWC15 CTSE ARHGAP26 DGCR2 AQR BBIP1 ATG4D CSNK2A1 CNST CD47 CEP78
ADAP1 FAM174C CLIC4 C1QTNF1 DDHD2 FREY1 CEND1 BTBD8 AAGAB CHM ABCA7 ATP6AP1 CPT1C ATAD3A ARL15 CYTH2 ANAPC11 ATG3 DENND5A C4orf33 DBF4 BOLA1 DHX40 CEP164 CRELD1
DDA1 CASP8 CHMP7 CUTC ATXN3 ACOT13 ADAMTS20 BCL2L1 ANKRD44 ADI1 CENPC ANKS1A ARHGDIA WDCP CXorf38 CDC42BPA ARID3A DDX39A AGPAT4 C17orf75 BSDC1 C8orf33 DHX38 ASB13 BRD8
COQ2 TEDC1 ACSS2 DENR CLEC16A CTNNBIP1 RMC1 CDKN1B CREG1 CMIP CHMP1A CCDC18 C1orf198 ABHD1 CSTF3 ADPRH ASAH1 CFAP141 DOCK11 CYTH1 ATG2B CSDE1 C2orf69 DBR1 ARFGEF2
CCNL2 C21orf91 CHERP BID CNN2 ABCG1 BMS1 FSAF1 ALDH16A1 ACP6 C17orf107 CDK20 ALKBH1 CDC25B AUP1 APBA1 CAD BZW1 CTU2 METTL26 CCNB2 DNAJC2 C1orf50 ARL4D CATSPERD
AASDHPPT IFT38 MRNIP APOOL DNAJA2 SLF1 BLOC1S1 ARMC5 CGRRF1 CHUK COMMD10 B3GALT4 COL9A3 AKT1 B4GALNT4 CDC23 C11orf68 AKR7A2 C1QBP CDC14B B4GALNT1 CEP120 C18orf54 ARHGAP33 CDC73
AGPAT2 CCL25 CD37 CDC42EP2 ATAD2B CSNK1D DDX21 CTNNBL1 CDK16 DHX58 ABI1 ABHD5 KYAT1 FERRY3 CDC42EP4 CORO7 ATRAID CDK2AP1 BBS10 C5orf22 CLPTM1 ATP5PF BTRC C16orf86 AIRIM
CENPF CS CNIH2 AK4 BAG3 COX16 TASL DCTN6 CYTH4 DAG1 COPB1 CSGALNACT2 DCPS SHFL CAMKK1 ADD1 CNNM3 CUL5 SPMAP1 ADCY9 ARL6IP6 DNAJC17 ATG101 ATRX DDX6
CUL3 CDKN2C DIMT1 BCDIN3D DNPEP AZIN1 COMMD4 CDADC1 CHMP2B COPG2 CLYBL ADIPOR1 COG6 CCDC85B CCDC88A DEDD2 CEP152 C14orf119 ATL3 ATP6V1F COMMD2 DHCR7 AKNA SVBP SPINDOC
CCDC74A CSNK1A1 ASH2L CPEB2 CDK13 ARFGAP2 COMMD9 CDK5RAP3 CETN2 DCP1B ADAM1B ASF1B CCDC87 ADCK5 HDIP1 CFLAR ODR4 CST7 ACOX3 NDUFAF8 ARL9 CCDC28B ABHD14B ABCF2 CEP162
BMP2K B4GALT1 CNPPD1 DDX24 ADORA2B CTPS2 ATP6V0C BCL7A DDX43 CDK6 BCL7B ATF2 DPH1 DDX52 ACTL6A COG8 DPH5 CBLN3 ALG14 AEBP2 COMMD1 AAAS CCDC107 ATN1 ATP13A1
ACTR5 CGGBP1 ARL14EP ANTXR2 DEPDC7 COX7A1 COX7A2L CLN3 DNAJB14 TMEM250 CACNB1 ANKLE1 ASS1 CZIB DNAJC9 AFF4 CD44 BABAM1 APH1B CLCN5 ATXN7L2 DOCK9 CERCAM CRCP CNNM4
ARL2 CHCHD5 DNAJB2 ABCG4 DCK DNAJC24 ATP11B BRD3 C16orf54 CBFB RMP64 RUSF1 DNAJB11 CEP95 CTCF AP5M1 CDT1 CA6 CAPRIN1 BAG5 C5orf34 DESI1 DDT CFAP52 CCT8
ARMC8 IFTAP CCDC120 CASP3 DDX47 CYB561 COMTD1 ALS2 CUEDC2 CD55 CWC25 C15orf61 AGPAT1 CANT1 CREB1 CARS2 RBIS DDI2 AOC2 FAAP100 MICOS13 APOA1 BABAM2 DDX39B DNAJC4
BTD WASHC3 ALG2 ARHGDIG DIS3L C20orf173 CFAP298 CRYBA4 CAPG CCNG1 COQ4 BCL11A AGPAT5 ADCK1 ATP5IF1 BIRC3 C19orf81 CDK19 BAG2 BMP8A DCTN1 COG3 C2orf76 APPL1 CYB5R4
ATF4 COQ3 ARPC1B DHRS11 ACADSB BTBD19 ACTR3B COQ8A CREB3 CACNA1F CEP85 C9orf43 CTDSPL2 ARSA ARFGEF1 ANGPTL4 ANXA5 CENPW CDKL4 ALOX5AP CMTM8 DARS1 AKIRIN1 ATXN7L3 FAM241B
ACHE ACY1 DCAKD ATG16L2 BRAP CAMK2G CALR3 BIN2 APOO CD274 COPRS BACH1 BPNT1 AP1M1 ATRNL1 DET1 COMMD7 BBOF1 ACBD7 CCDC28A CACUL1 CLNS1A C9orf72 ABCF3 ASB6
ATF5 DGAT1 CRAT CAPRIN2 DHCR24 CCDC181 CHSY1 CIT C15orf62 C2CD3 CUL9 AVL9 C6orf62 CAMTA2 BRAT1 APEH AGO2 C2CD2L YJU2B CYP26C1 C20orf96 POLR1G DCTPP1 ADAMTSL5 DOCK2
DDX51 DNAH1 AUH CDCA3 ANO10 C22orf23 AP1S3 BFAR DDX50 BBC3 CBX5 CREBZF API5 ACAD10 ATF6 KICS2 DPF2 CARD19 CSRP1 DNAJC30 AP2S1 ABHD17A ATP1A1 ATP6V1B2 CLP1
COQ5 DBI DAD1 C19orf44 CFAP57 ACBD4 CRIP2 COPS8 ATM HROB ASB15 DENND6B CWF19L2 CD164 CTBS ADCY6 CDC34 CWC22 DCAF10 CAST DLEC1 DAZAP1 APOBEC3B CTSL CDK7
ANKZF1 BCAR1 AREL1 CEP72 ACOT6 ARFRP1 CNBD2 ANKRD13C COG5 ATF7 BMPR2 DDX10 ATP6V1G1 APOBR CALM3 CARS1 CA9 ATF3 BCL2L12 ACOX1 ASB17 CFAP68 COX5A CNTF PGGHG
CEP55 CYSRT1 CREBL2 ATXN2L CD81 AP2A2 CEP19 DNAJB9 DEDD DERL3 BCL7C AP4E1 C5orf63 CDK5R1 CAMK1D CTPS1 CTXN1 C1D COMP AQP11 CEP68 COA8 AIMP1 ASCC2 BBS4
DDX18 ACAP1 CCDC127 ATG9A CLTB ASB3 ATP6V0D1 DNAJC22 CDH24 CNEP1R1 AMPD2 CCNE2 ABHD8 MAIP1 CAAP1 ADK ARHGAP1 CNOT2 ANXA11 CASC3 DFFA APBA3 CPSF1 ARPC5 C19orf38
CYB5D2 ATOX1 AURKAIP1 CEP104 BCL2 BCL2L2 BCAP29 VPS35L CEP41 ALKBH8 CEP290 DHRS7B TSLIG2 ACTN3 ASTE1 CAMK2N2 ARHGAP12 CCPG1 ATL2 ATP7A ARHGAP18 CTBP2 DCUN1D5 CTTN ARHGAP4
AKR1B10 ACSF2 COMMD8 CYB5B CFAP96 CIRBP AAR2 DHPS INAVA ADGRL1 ASRGL1 CDIN1 APEX2 AHCYL2 CTSB COX10 AURKB DDX3X ASPM ARMC7 CLK2 ANKIB1 ABCB9 BIRC5 ATG4A
CAMTA1 CDKL5 APRT DIS3 CHMP5 CR1L CEP15 DCTN3 AP3M1 B3GNT2 AKR1A1 CTC1 ATP5PB CTDNEP1 DNMT3B CRYL1 DENND4C C9orf85 DDX11 CNOT8 C2CD2 CHP1 BDP1 CERS2 ATXN7L3B
CTH CA2 DDIT4 CYP4F3 ANP32E GOLM2 AKT2 CDNF BORA ACER2 COX5B APOLD1 DDX23 ARID4B DAZAP2 COX6B1 INTS11 DDIT3 C1orf35 AFMID DNAI1 BRD4 CENPK ACP1 ACLY
CLOCK ADAT3 BNIP1 DHODH ACO2 ACER3 CRTAP PRXL2C ATP6AP2 KNL1 CPTP ARRDC1 ADAM17 DNAJB6 BET1L CATSPER2 C1orf162 ACIN1 ARPC4 CDIP1 CABYR CSNK1E DISP2 DCUN1D2 DMAP1
ABHD16B CAPZA2 APBB1IP HDHD5 AOX1 AGTPBP1 COG1 SGF29 AHCY CRIP1 AP4B1 ADCY7 ARHGEF25 ACTN4 CCDC32 C19orf67 BAX COPE CFAP100 CYSTM1 ASB7 CFB BAG4 CUL1 ALKBH2
CNDP2 ALG3 ATG10 ANKRD16 CD82 CST3 FAM241A APC BRCC3 ARMH3 ACTG1 CBLB CTDSP2 BICD1 DEPDC5 DDN ASL AKR1E2 CCDC62 CHD1L ACAT2 B4GALT7 CELF1 C6orf120 GRK2
BRWD3 ATP5MC3 BRF2 AGRN CCDC22 CHST14 DPH7 C1orf52 C2orf42 CD2BP2 CDCA7L ANXA6 COPS4 CMTM3 ARMC10 CTDP1 BZW2 CHMP3 BICD2 COQ9 DDOST DNM2 CDC42SE1 ASNSD1 APOBEC1
CINP CCNT1 CCDC171 AGFG1 ATL1 SLC49A4 DNAL4 BRD7 CDC37 CPEB4 ANKS3 ARHGEF4 CENPE DDR1 CCT6B DNAJC16 CDK17 ATP13A3 DNAJC3 ARHGAP19 C19orf47 DGKZ BRK1 BBS12 BATF
CASP6 ARID1A APEX1 CCDC9 CNP CDC26 ABCF1 DAGLB CSRNP2 ATXN2 ATP7B CLTA COQ8B ARSK ASXL2 CNIH4 CWF19L1 BSCL2 TEDC2 AKAP11 CNIH1 ARRDC2 CLASP1 ARL10 CSTB
CSPG5 DOCK4 DBT ADISSP DENND1C ACAP2 DIP2B C6orf47 ANKHD1 CFAP210 AXIN1 CMPK1 DDX5 CERK CYC1 MYG1 ANAPC13 DPF1 CPAP BCCIP COA7 CFL1 DCTN4 ADAM10 DCLRE1A
AP3S2 BRPF3 DNAJC7 HPF1 CRK ATP13A2 CYB561A3 C10orf88 CALM1 BRI3BP CMSS1 DLGAP5 ANKRD9 CYBA CBS ARID4A COX7A2 B3GALT6 CCDC146 HIKESHI TMEM266 NOCT ZSWIM9 C1orf174 CCT6A
CPXM1 ALDH2 DONSON COX8A CDPF1 BTBD1 CRTC2 CD24 CPNE3 C1orf159 ACTN1 CENPO ARFIP1 CHMP6 AMMECR1 ABCC5 ACYP2 CRAMP1 AP4S1 CCDC86 DPM1 AP4M1 CENPI DNAJC25 AMFR
DDX17 CPPED1 DNLZ DCAF17 CCDC167 AAK1 CCDC71 DDX55 CHCHD7 DMAC2L DESI2 BAG1 ABHD12 CLEC2D COX11 C1orf56 AZI2 CHAF1B DNAJA1 LRMDA ADCK2 CCT3 AHSA1 COMMD6 COMMD3
C2orf68 DKC1 ALDH7A1 CEP170B ALAS1 ALMS1 ABCA2 ALYREF RIMOC1 C1GALT1C1 RLIG1 ADAM1A ANKRD24 DDX54 CMTM6 CARF CASP8AP2 CYB5D1 CAMKK2 CCDC17 ARMC6 DHX36 CRKL C4orf46 GPAT4
CCDC126 CBX2 BOP1 COX4I1 CHST12 DFFB BMP1 ARL3 SAMTOR ARL1 CUL4B CIB2 CAB39 C11orf91 ABTB1 CABLES2 ATG16L1 COA3 DNAJB1 ALG13 ABHD17B CRLF2 DOK3 CRISP2 DIP2A
VMA22 ACTR10 ABCD4 ATG5 KAT14 CHCHD1 CRBN ALKBH5 COQ7 CDK10 C5orf52 CDC25A CHML CFAP20 AHDC1 DNAI7 DGKD CLHC1 CENPP CEP97 DOK1 CANX DDRGK1 LTAP1 DIPK2A
TRIR DNAAF2 DCTN2 BAG6 DDX42 CCDC14 ALG8 DCAF12 AMH CNTD1 CPD ALAD CFAP36 CLK3 AP5Z1 BNIP2 ATMIN CCAR2 CTDSP1 COLGALT1 ARRB2 BCL10 CPSF7 CENPV BLMH
DNAJC8 CKAP2L COQ10A ARL13B C8G BCAP31 ABHD16A CRELD2 BCAT2 DBNL BLOC1S2 CLCN4 CLCN7 CTNNB1 BLOC1S6 DDHD1 CDC42EP3 QTGAL COA5 EMSY CAND2 RTRAF ACD CREBBP AHCTF1
ASB1 DPM2 AVIL AOC3 CLCN3 BTBD7 GON7 ACOT8 RAB5IF BAHD1 CISD1 DNAJA4 DDX27 BRME1 ATG4C ATP6V1E1 CEP44 CENATAC ACY3 CYP27B1 AHCYL1 CBY1 CSK CCDC77 C9orf78
CAGE1 CHD6 ANKRD10 AK2 AKAP5 ILRUN AASDH ADAT2 APTX ASCC3 ARHGAP27 CD48 ANKRD12 CIDEB CECR2 ABHD13 ABHD18 ABCA1 BOD1 AFG3L1P ASAP2 CEP76 ATXN7 AGK CNNM2
COPZ1 CDK2AP2 DBNDD2 C9orf40 DDAH2 BIRC6 DEGS1 ANKRD27 ALDH1L2 ACOT2 CCT7 ACP2 BCL3 BORCS6 CCNK FAAP24 DCBLD1 ALDH6A1 AMBRA1 ATG2A ANKRD49 ABRACL ADPGK CMTR2 ACAA1
BLOC1S4 CHMP4B ATXN10 ERG28 ARAP1 MAPDA ANAPC2 ADAR ACSL1 CPNE2 CLSPN BTBD10 ALKBH7 CTSC ARFIP2 COPA COA4 CDC14A CHKA ATP6V0B SPMIP4 BPHL CISH CLASP2 CIART
DNMT1 CDC123 DALRD3 ATRN ALDH9A1 CWC27 CABIN1 CDC6 ADSS2 CYTH3 DOP1A BUB1 ABCC10 ARMC9 KASH5 AZIN2 CHD1 CLCN2 CCDC57 BET1 ACAD11 CAP1 DNAJC11 CBR1 C6orf89
CEBPA AQP1 ALG9 ATP5MJ CKS1B DHTKD1 CHST11 C2orf81 C8orf58 ADAM9 CAPZB DDB2 CMTR1 CUL7 BLOC1S5 CCDC137 CDCA8 CCSER2 ACSF3 C14orf93 AACS ABHD10 CDCA5 DPH2 CCDC138
CPLANE1 DENND4B DAP3 BAZ1A CHKB ATP9B BLZF1 DNAJC12 CMC2 CCNE1 CLDN15 NCBP3 DND1 CCNO DDX56 ANKRD52 C16orf90 CFAP53 ATP5MG DGKA ATP2B1 CDC40 CCNYL1 BIVM ATP6V1H
CC2D1A ATAD5 C5orf24 BTG1 DNAJC5 DNASE1 ZFTA BTF3L4 XTBD1 CCNC CMYA5 COX17 COX15 CRNKL1 CTSD CUTA CTNNA1 CNOT4 ANKRD13A D2HGDH CHCHD4 REX1BD ATXN1 ARMCX5 CNOT3
DCPH1 AKAP13 DECR2 AARSD1 DGAT2 ATXN1L ACTR2 CDR2 AIFM2 BMPR1A ARHGEF11 CDKN2A DMXL1 ALG6 BLOC1S3 DNAJC21 ABHD2 ATPAF1 ANKRD63 CDK4 ATF1 CBARP ALG10B CELA1 CDKN1C
B9D2 ATP1B2 BAZ2A CCS CIAPIN1 ACTR6 CISD2 CAPZA1 ARF1 C11orf58 ABI2 DLD BUB1B CRADD CCND3 ANKRD37 STEEP1 CDKAL1 CAPN2 ACTR8 BSG ATXN7L1 ARMC1 ABI3 CEP128
ARID1B COX6C CCDC134 ADM2 ABCB10 CBX7 BAZ1B ABCC4 TEKTIP1 COMT ARL4A DMPK BIK DNAJC28 CSE1L BBS5 CAMKMT CLDN12 CYP51A1 COG7 DOCK7 ATAD2 ABHD15 ANKRD54 ANXA2
CLK1 C1orf54 B3GNT8 AP1G1 AGPS ARHGAP21 GET3 ACO1 CHCHD2 ACADM CDK2 ARL6IP5 ADGRE5 CCNB1 ATRIP CUL4A CTTNBP2NL DOHH ATF7IP ABCB6 CLCN6 ATP6V1D FMC1 B3GNT1 CCNJ
DMXL2 CBFA2T2 BTBD2 CCT5 ANAPC5 BUD13 ARHGAP10 BAD BRD1 COL11A2 NAXD ANAPC4 DHX34 BBS2 DCAF15 CNTROB DDX1 ABCC1 ARHGAP35 ATG14 UTP4 CCDC85C ARMC2 INTS13 CRTC3
CASP9 ABCC6 CCNH ASTL CRYZL1 C5orf15 ARMCX3 MISO1 CEBPZ COPS2 ATP6V0A2 ALDH18A1 CITED4 DDX20 DNASE1L1 CHST15 CRLS1 BRF1 C4orf36 DOLPP1 ARK2N CNOT10 CXXC1 BAK1 CHCHD3
CYB561D1 CCDC174 DOCK10 CCNDBP1 CLDN25 DOCK6 CHAC1 PIERCE1 CHRAC1 ARL8B MACIR BCL9 C6orf118 ATP5MC1 AP5B1 ACAD9 AMHR2 ARF4 INTS15 AARS1 CYB5R1 CPSF2 CASK AP1G2 ANXA4
ADH5 DIS3L2 ANKRD42 CDKL3 DGKE ASPH CCDC6 C12orf57 BMX MTRFR CLTC DNMBP DDX49 CDC42SE2 CHD2 CYB561D2 UTP25 ARV1 DICER1 CEP57 BBS9 CBX6 ACAP3 BRCA1 BRD9
ARHGDIB BNIP3 AP3D1 COX19 CD248 AGAP3 DHRS4 CEP70 ARL2BP TMEM267 ARL8A ATE1 AKAP10 CDC45 BRIP1 BACC1 CCHCR1 APLP2 CABP1 AP5S1 DNM1L CLUH DNAJC1 AMMECR1L BPGM
C3orf38 CENPH ARFGAP3 CHFR ADNP2 CHEK2 DCAF5 DEK BRMS1 CDC42BPG BCLAF3 APH1A UQCC4 ANKRD33B ABHD4 ANKRD11 CA12 CAMLG DNASE2 CTF1 C1orf53 DNM1 DHRS13 MTNAP1 BTBD6
CHD4 BST2 CMC1 CDK12 CEPT1 DCP2 C8orf76 ATP6V1A B3GAT3 CAND1 CYFIP2 ACADVL DIDO1 CCNT2 CDC20 CHAC2 VSIR CCDC78 BRDT ARHGAP30 DGKQ ANKRD17 BOD1L1 CHIC2 CEL
CEP83 CDC27 CLEC10A DENND3 ARF5 ALG1 ACAD8 CALM2 C17orf58 DCAF4 BRICD5 DGUOK CTNND1 DES ANLN ACADS AKT1S1 CEP131 AFF3 APMAP DENND4A ARIH1 C8orf82 DPCD C19orf53
DEPDC1B MOSMO TRMO ANP32A BTAF1 C2CD5 ACVR1B CEBPB ARL6IP4 ARL16 CCDC124 CCNG2 ADAMTS10 ABL1 DCAF13 DMAC2 CTDSPL ABHD11 DPF3 BAIAP2 CDIPT DCBLD2 DCAF7 B3GNT9 BCKDHA
VPS50 CYP20A1 ATP5ME MIX23 BEX4 BLCAP CYCS CDK11B ATP2A3 CARD9 CBX4 CHID1 AP3S1 ABCB7 AP3B1 CDKN2AIP ATG12 DPH3 COX8BP ABCB4 BCAS2 CENPQ ANAPC7 ATP5F1C CPQ
CD2AP ARPC2 B4GALT2 PJVK BTG3 DHX32 CDK18 DEXI BBX ANKRD13B COPB2 DNAJC27 CIRSR CHTF18 AKAP1 CENPB ATP2A2 ATP6V0E1 DNTTIP1 DHX30 CYBC1 BTG2 CTSA AAMP DNAJC13
CCND2 CEP63 BCAM AKIP1 C15orf40 DENND6A ZFTRAF1 CCDC88C CUL2 CNOT6 CLCC1 CHPT1 CLN8 CCDC47 CSNK2A2 AKAP8L DDX19A CORO1B ADAT1 ANKRD50 ATG4B ASCC1 AFG3L2 CBX8 DNAAF9
B4GALT5 CAMSAP2 CCDC34 ADSL CHRNB1 BRWD1 CHMP1B AGFG2 C18ORF21 ACAA2 BOLA3 ATP11C AGBL3 CUX1 CCNI CDK9 BEND3 CENPN CDC42 CYFIP1 AGER ARF3 ATP8B3 ANAPC1 COPS3
ATP8A1 CAPN7 CDK8 DDB1 CHLSN CHAF1A DHX35 AGBL2 HAPSTR1 CFL2 DAAM1 BHLHE40 ANAPC16 AGO3 ATP6V1C1 BLVRA CACYBP CCP110 AP2B1 CLN5 CBLL1 CACTIN ABL2 ATAD1 DDIAS
C19orf12 CC2D1B CTBP1 C6orf141 CITED2 ATAT1 ABCE1 CHAMP1 FIRRM DLAT COIL COX7B AMN1 ATP5F1B KYAT3 DHX15 CERT1 ARPP19 AKAP7 DDX41 CAB39L DDX3Y CCDC25 CIC ADAMTS3
ARRDC3 ESS2 ATF6B APIP CLPB CENPM ATP6V0A1 COTL1 DDX28 UQCC6 CEP85L RIOX1 CTR9 DLG1 DCAF8 COPS6 CEP250 AGTR1 CNOT6L DHDDS ABAT CAPN1 CERS4 BCL2L11 AHSA2P
ACOT7 AGO1 BPTF CDKN2B BAHCC1 CARHSP1 ATP5MF CLIC1 DNAJC18 CSNK1G2 ACTR1A CALU DCTN5 CD46 DCXR COPG1 CLK4 C6orf136 CIPC ACSL5 CORO2A DLEU2 CD9 CD99L2 AP2A1
CCDC142 ARL5A BCL2L13 DPH6 CALHM2 DMWD CSNK1G3 AFTPH CEP89 ABCD3 ABCD1 DAP ANKRD28 ARF6 ALG12 BCLAF1 ASF1A DARS2 SPOUT1 AMDHD2 ATG7 AVEN ARNT DDX59 CEBPG
COPS7A DNALI1 CERS5 ANKRD26 AGTRAP ACAT1 DDX31 C11orf71 CDK5RAP1 DHRS3 BIN3 ACYP1 CASD1 CIZ1 AP1AR BICDL1 DOCK8 CSNK2B AP2M1 CCDC61 DNAAF1 CENPT CEP192 DGCR8 CAMP
CAT CNOT1 ARHGAP9 C12orf60 CTNNA3 DLST AGBL5 ARHGEF39 CFAP418 ARHGEF9 COX18 CCNF AKAP9 CNOT11 COPS5 DCP1A DNAJC10 AMER1 AMIGO1 BRCA2 CASKIN2 COASY ANKLE2 ARID5A DPAGT1
BHLHA15 NKAPD1 CRLF3 CTNS DHX16 CSTF1 DNAJC14 AKR1B1 CRY2 B2M BMI1 AEN SELENOH CCDC15 DCAF6 APAF1 C1GALT1 CDR2L CIB1 ALDH4A1 CPT1A CBR4 CYP2U1 AGA CDC25C
ATPAF2 CACFD1 AMD1 CCDC157 ARHGAP17 CLPX ADNP ARID2 ABCA3 ARHGAP39 CD68 CSNK1G1 AAMDC DEF8 CEP350 ADGRV1 SPRING1 BORCS7 DENND1A ANKRA2 AKAP8 CYP27A1 DNAJB12 CORO1C CLASRP
ATG13 CHD3 DHX29 DAXX BBLN PAXX BNIP3L CCDC50 CHTF8 ARL5B CRYZ CTSZ CCM2 DNAJA3 BYSL ABT1 ABCB8 CBL BAP1 DNA2 ACTR3 CCDC92 DORIP1 CDC5L AMD1P2
CERS1 DEPDC1 AFF1 ARCN1 CEP57L1 DCUN1D1 ARHGEF40 BBS1 TLE5 CEACAM1 BARD1 AHI1 CAPNS1
